# abnormal perineum morphology

Organism: Mus musculus
Source: Mouse Genome Informatics, Mammalian Phenotype annotations of single-gene genotypes

any structural anomaly of the area between the genital organs and the anus that lies beneath the pelvic diaphragm

Genes whose perturbation gives this phenotype (9):
- Sall4 (spalt like transcription factor 4): Sall4<tm1Brd>/Sall4<+> PMID:17216607
- Sp8 (trans-acting transcription factor 8): Sp8<tm1Smb>/Sp8<tm1Smb> PMID:23358455
- Lhfpl2 (lipoma HMGIC fusion partner-like 2): Lhfpl2<vgim>/Lhfpl2<vgim>
- Gata5 (GATA binding protein 5): Gata5<tm1Eno>/Gata5<tm1Eno> PMID:10866681
- Plau (plasminogen activator, urokinase): Plau<tm1Mlg>/Plau<tm1Mlg> PMID:11760891
- ipv (imperforate vagina): ipv/ipv PMID:2614062
- Sfn (stratifin): Sfn<Er>/Sfn<Er> PMID:479550
- Gpc3 (glypican 3): Gpc3<tm1Fil>/Gpc3<tm1Fil> PMID:10402475
- Fgfr2 (fibroblast growth factor receptor 2): Fgfr2<tm1.1Dsn>/Fgfr2<tm1.1Dsn> PMID:15234214

Further genes annotated to more specific terms (21):
- Gnrh1 (gonadotropin releasing hormone 1)
- Leat1 (lncRNA Efnb2 associated transcript 1)
- Hoxa13 (homeobox A13)
- Tac2 (tachykinin 2)
- Nhlh2 (nescient helix loop helix 2)
- Kiss1r (KISS1 receptor)
- Lhcgr (luteinizing hormone/choriogonadotropin receptor)
- Efnb2 (ephrin B2)
- Hoxa10 (homeobox A10)
- Hsd17b3 (hydroxysteroid (17-beta) dehydrogenase 3)
- Ar (androgen receptor)
- Frem1 (Fras1 related extracellular matrix protein 1)
- Hmga2 (high mobility group AT-hook 2)
- Foxp3 (forkhead box P3)
- Fkbp4 (FK506 binding protein 4)
- Kiss1 (KiSS-1 metastasis-suppressor)
- Wdr11 (WD repeat domain 11)
- Ephb2 (Eph receptor B2)
- Dhh (desert hedgehog)
- Gnrhr (gonadotropin releasing hormone receptor)
- tmgc47

Identifier: MP:0003315
Parent terms: is a abnormal digestive system morphology; is a abnormal reproductive system morphology
Child terms with annotated genes: perineal fistula (1); abnormal anogenital distance (22)
